ZNF407 (zinc finger protein 407)
Homo sapiens, ChEA3 tissue library, circulatory

Content: genes co-expressed with the factor in samples of this tissue

Co-expressed genes (300):
BIRC6, SETX, RBM15, RP11-252A24.2, RIF1, MDN1, ZNF236, MACF1, ANKRD36C, INSL6, ZNF460, ZNF451, WDR7, DST, ANKRD36, TOGARAM1, ERCC6L2, THADA, RP11-176H8.1, VPS13C, PTPN4, UBR2, CEP192, FRYL, BDP1,
HERC1, B3GALNT2, HECTD1, USP34, ZZZ3, RP11-5N19.3, ATR, MAPK6P3, RGPD5, RP11-801G16.2, RP11-214J9.1, USP24, RNF19A, ZBTB11, AFG2A, ARFGEF1, RANBP2, RP11-673D15.8, ATAD2B, RP11-631M21.7, CEP350, GPATCH2L, DYRK1A, CTB-20D2.1, CCNJP2,
ZNF644, ANKRD36B, ERVFRD-1, KRT18P31, RLF, USP9X, SPG11, UBR1, ZNF808, PRR14L, RALGAPA1, RP13-1056D16.2, INVS, KDM5A, UBR5, TRAPPC8, SPTBN1, ZNF124, WDFY3, NBEAL1, RP11-603K19.1, TYRO3P, SMG1P5, MAP3K5, ZBED6,
LRBA, EDRF1, DMXL1, SAMD11P1, BLTP1, PPP6R3, RAPGEF6, DOP1A, MED13, MORC3, TAS2R50, VPS8, RCVRN, AHNAK, RAP2A, DENND4A, WAPL, MTMR9, CEP295, VCPIP1, TAS2R43, RP4-728D4.3, ZNF417, AHCTF1, SUMO2P14,
SMG1P4, ZNF587B, CLASP2, CHML, PTPN20, MIB1, RP11-274B21.1, RP3-472M2.2, ANGEL2, NDUFB4P1, KRT18P57, RP11-123C21.3, INPP4A, CHD9, ZNF765, HLA-DPB2, CTD-2381F24.1, RP11-21M7.2, CRYBG3, ZNF525, NIP7P3, RANBP17, CEP97, AC130709.1, RP11-160A9.3,
TASOR2, ARMC8, TAF1, ALMS1, POLHP1, TAS2R12P, TVP23CP1, RP11-445J14.1, AC121251.1, SMG1P3, ZNF549, RAX2, ZNF611, ZNF160, TSEN2, TAS2R19, AP004290.1, ZNF654, DENND4C, SLC1A6, AP004289.1, RLIM, EPC2, RICTOR, VPS13A,
MEGF11, POFUT3, RP11-17E4.1, AFTPH, MTO1, VPS13B, HMBOX1, XRN1, SLC60A2, RP11-124L9.1, ZNF141, ACOX1, MRPS6P2, HAPSTR1, RP11-169K17.2, NDUFA9P1, RP11-357G3.1, TAS2R31, AC066692.3, EDDM3CP, ZNF252P, SMG1P1, RPS29P22, PHB1P19, UBE2CP1,
TVP23C, DUTP7, CPLANE1, SHPRH, RAB5CP1, MYO9A, RP11-239C9.1, COX5BP3, ZNF638, LCOR, HMGN1P12, ATE1, RP11-106E7.1, ATP6V0E1P1, USP37, KLF12, USP45, FAM135A, RP11-99A14.1, RP11-1029M24.4, BRAF, VPS13D, RASEF, MLH3, RDH16,
NEK4, FBXL4, TAOK1, ZNF551, PTAR1, ZNF283, CRLF3, TULP4, AC003989.4, ZNF264, RNF169, MYCBP2, RP11-767L7.2, TRIP12, KMT2C, TAS2R46, RP5-979D14.1, PHB1P12, RP11-508N12.3, ZNF484, ARFGEF2, RP11-98J23.1, RPS3P2, ZNF557, CTD-2540L5.9,
ZNF805, AC003989.3, DNAH11, MPHOSPH9, ELF2, SCAF8, LTN1, SMG1P6, TASOR, CCDC66, CDK13, ZNF136, CCL16, RP11-635N19.2, WDR89, ZBTB10, ARID2, ZC3H14, TIMM9P1, OTUD7B, CHD1, RELCH, VENTXP6, WHAMMP3, PRH2,
RP11-235P11.1, ZNF619, PRELID1P3, AFG1L, ERBIN, FAM135B, RAPGEF2, ICA1L, RP11-451F14.1, DICER1, ZNF845, ZNF555, PRR13P1, PCF11, STMN4, CYCSP38, SLF2, KIAA2012, RPL12P20, TBL1XR1, ZNF426, RP11-277I20.2, ZNF225, ZNF200, UTRN,
PALS2, SNRPCP4, RP11-52I18.1, PRDM9, RP11-293A21.2, RP11-701H24.9, PCM1, ZDBF2, FEM1B, OTUD4P1, FSD1L, REV1, KRT18P60, CCDC7, ZNF347, ZFYVE16, ZNF197, SRFBP1, AC006994.1, RP11-402L5.2, GAPVD1, RP11-486G15.1, PARG, SBNO1, SLC38A9
